Organism: Homo sapiens
Source: miEAA, NPInter precursor

microRNAs (5):
- hsa-mir-181c
- hsa-mir-181d
- hsa-mir-32
- hsa-mir-320a
- hsa-mir-448

microRNA set: TCHP
